# ZNF771 (zinc finger protein 771)

Organism: Homo sapiens
Source: ChEA3 tissue library, adipose
Content: genes co-expressed with the factor in samples of this tissue

Co-expressed genes (300):
B3GALT6, DDX49, HPS6, TIGD5, FAM53A, ZNF837, GJD3, GNB1L, VPS37D, RPUSD1, CTU1, ZMYND19, SNPH, YIF1B, TM9SF1, BLOC1S4, CDK5, UFSP1, ZNF787, ZNHIT2, GCAT, TPGS1, ZNF668, MPG, YIF1A,
TTLL12, ST6GALNAC4, AP2S1, LRRC41, VAX2, ABHD16B, MRPS12, ABHD8, AP2A1, SNAP47, UBTD1, NCDN, RHBDL1, SPINDOC, TRAF7, EXOSC4, TMEM115, NCLN, BCAT2, PDF, ARMC6, BBC3, CBX8, ENDOG, FBXW9,
COPE, ALG1, NUDT16L1, SLX9, MAPK12, C1orf53, PUSL1, PYCR3, VPS18, TSEN34, CCDC85B, COMMD5, THAP11, XXYLT1, SLC66A1, RPS19, TLCD1, B9D1, JMJD4, TIMM13, DOLK, PPP1R14B, ATAD3A, PARS2, SPHK2,
PPP1R37, METRN, LMAN2, DPP3, SAC3D1, NACC1, DOLPP1, DVL2, TBL3, RPUSD2, AP1S1, IRF2BP1, MON1A, SPSB2, DOHH, AEN, FIBP, TP53RK, DEAF1, PTDSS2, C8orf82, DDX31, TARBP2, HACD1, UQCC4,
SLC39A3, MRM1, SLC27A4, PSMG3, TMEM250, FLYWCH2, NR2F6, TSSC4, ELK1, ANKRD13B, POP7, ADRM1, CLTA, ECE2, ANTKMT, TMEM177, ALG12, GPSM1, FARSA, PPP1R3F, TBCC, MBD3, THOP1, VPS25, FAAP100,
BOP1, MAP2K2, RPS2P32, ZNF497, SIGMAR1, PHF23, AC004967.7, RPP40, B3GAT3, TRAF4, PIAS4, DIABLO, MEX3D, PIERCE1, PGAP6, LONP1, APRT, B3GNT9, ZNF672, SCAND1, SLC61A1, TBL2, RRP9, ENTR1, RUVBL1,
LARS2, SIRT6, RUVBL2, C1QBP, IPO13, GEMIN7, LSM4, GAMT, SBF1, PPAN, POLD2, ATPAF2, SCAP, PPP2R1A, ZNF408, EVI5L, SLC35B2, SSR4, SRPRB, YIPF2, CCDC78, TIMM44, ISOC2, JOSD2, CCT3,
PRDX4, RNF40, ANKRD9, RPL26L1, HSPBP1, ADCK5, FAHD1, PRMT6, NAT14, TP53I3, ZMAT5, CCDC71, ANKRD24, EIPR1, RPL36, OGFR, RSPH9, ABCF2, TMEM161A, SMG8, PTGES2, CAVIN3, MRPL4, TWF2, CHLSN,
NICOL1, EVA1B, MED26, SELENOM, CSNK1G2, MTFP1, RPL32P29, HSD11B1L, COA4, MAP6D1, DDA1, DDX28, RP11-49K24.6, PAOX, SESN2, DNAJA3, SEC13, CCDC134, PITPNM1, LRRC8E, PSMD3, AARS2, PUF60, HARBI1, APEH,
RABEP2, CBR1, RAB40C, DNAAF5, PINX1, SLC35A2, RHOD, DPCD, PGP, CBX4, MARS2, FRMD8, CDC34, BSG, PSD, ZNF425, DGCR6L, NAB2, NUDT4B, NUDT4P2, SCYL1, FDX2, PLEKHJ1, FBXO10, MRPL14,
ACOT8, NF2, ZNF579, RRP1, MLST8, SARS2, YARS2, MRPL37, RPP25L, AHCY, DVL1, HYAL3, TIMM22, RPS10-NUDT3, SMPD2, DNAAF8, NAIF1, EMC8, TMEFF1, PPP5C, ALG2, TRMT61A, NTMT1, PTRHD1, SPRN,
RHBDD3, GRWD1, DHX30, FKRP, CENPBD2P, NOC2L, SLC25A15, ESRRA, FASTKD4, ARHGEF18, TMEM185B, FBXO46, PRELID1, PCYT2, NOA1, EFNA4, CIAO3, OAZ1, AC129492.1, TTI1, LYPLA2, BBLN, GPC1, PSMC4, ECSIT
